Organism: Homo sapiens
Source: Alliance of Genome Resources disease annotations
Evidence codes: IAGP association of genotype and phenotype

Associated genes (1):
- NONO (non-POU domain containing octamer binding): implicated, IAGP

Disease: syndromic X-linked intellectual disability 34
A syndromic X-linked intellectual disability characterized by delayed psychomotor development, intellectual disability, impaired speech, dysmorphic facial features, and mild structural brain abnormalities, including thickening of the corpus callosum that has material basis in mutation in the NONO gene on chromosome Xq13.
Identifier: DOID:0060817
Synonyms: macrocephaly-intellectual disability-left ventricular non compaction syndrome; MENTAL RETARDATION, X-LINKED, SYNDROMIC, MIRCSOF-LANGOUET TYPE; MRXS34; MRXSML; syndromic X-linked intellectual developmental disorder 34; syndromic X-linked mental retardation 34
Parent terms: is a syndromic X-linked intellectual disability
